Organism: Arabidopsis thaliana
Source: miEAA, miRBase Pubmed precursor

microRNAs (7):
- ath-MIR3440b
- ath-MIR4240
- ath-MIR4239
- ath-MIR4227
- ath-MIR4228
- ath-MIR4221
- ath-MIR4243

microRNA set: 20407023
